KYSE-450
Homo sapiens, Enrichr library DepMap WG CRISPR Screens Broad CellLines 2019

Set type: genes whose CRISPR knockout reduces the fitness of a cancer cell line
Resource: https://depmap.org/

Genes (304):
AAAS, ABCB10, ABT1, ACLY, ACTG1, ACTR3, ACTR5, ADAR, ADAT3, AGAP2, AJM1, AJUBA, APC, ARHGEF7, ASPM, ATMIN, ATP1B3, ATP5F1A, ATP5MG, ATP5PB, ATP5PF, ATP5PO, BCAN, BCCIP, BRD1,
BRD2, BRD8, BTAF1, C11orf68, C1orf74, C8orf33, CAMLG, CAND1, CARS2, CBLN1, CCDC137, CCDC51, CCDC85B, CCDC88B, CCNC, CDK2AP2, CDK5RAP2, CDK8, CDRT15P3, CEP152, CIT, CLK2, CLPS, CMIP, COA5,
COA6, COPS9, COQ5, COX10, COX11, COX19, COX6A1, CPAMD8, CPAP, CSDE1, CTBP2, CTC1, CTU1, CUL7, CYB5R4, CYFIP1, CYP4F11, DARS2, DCAF4, DDA1, DDN, DDRGK1, DDX28, DGCR8, DHX29,
DIDO1, DMKN, DNAJC19, DNMT1, DPF2, DPH1, DPH2, DPH5, DPPA2, DTD2, DUSP11, EAF1, EEF1E1, EFR3A, EGFR, EGLN2, EIF3J, EP300, EPC1, EPC2, ERCC4, FAAP100, FAM50B, FANCC, FANCF,
FIS1, FOXM1, FOXN4, GADD45GIP1, GATB, GATC, GEMIN2, GGT1, GNAQ, GOLGA6L6, GON4L, GPATCH1, GPHRA, GPR179, GTF2H2, GTF3C3, GTPBP10, H2AC14, H2AC18, H2BC10, HNRNPF, HROB, HS6ST1, HSPA13, IGSF3,
ILK, INO80B, IWS1, KCTD10, KCTD21, KIF20A, KLF7, KMT5A, KNTC1, KRTAP10-9, KRTAP5-9, KXD1, LAMTOR1, LARP1, LCE1E, LEMD2, LENG1, LEO1, LIMS1, LIN52, LIN54, LSM10, LST1, LTBP3, MAD2L1BP,
MARCHF5, MAST3, MEAF6, MED27, METTL23, MEX3A, MINDY2, MORC2, MRM2, MRPL22, MRPL23, MRPL24, MRPL30, MRPL37, MRPL44, MRPL46, MRPL47, MRPL51, MRPS15, MRPS18C, MRPS2, MRPS28, MRPS30, MT2A, MTERF4,
MTG1, NAA30, NAGLU, NDUFA10, NDUFA9, NDUFAF7, NDUFS1, NDUFS8, NEK2, NEMF, NEUROG3, NF2, NISCH, NKX2-5, NME6, NOA1, NPM3, NRDC, NSD1, NSUN4, NUFIP1, NUP58, NXT1, ODR4, OPA1,
OR10C1, OR7G2, OXA1L, PABIR1, PALB2, PARN, PCNT, PEX1, PF4, PFDN4, PHKG1, PIK3CA, POLG, POLQ, POLR1G, PPP1R14B, PRODH, PRP4K, PSPC1, PTCD1, PXN, PYURF, RAC3, RANBP3, RBFA,
RBM4, RBX1, RFWD3, RHOA, RHPN1, RIF1, RNASEH2A, RPL13A, RPL26L1, RPP25L, RPUSD3, RPUSD4, RRAGA, RSU1, SAP130, SHLD1, SIMC1, SLC25A28, SLC35A1, SLC39A10, SLC3A2, SLC4A5, SMG8, SOS1, SREBF1,
SSB, STN1, TAF12, TAF3, TAF6L, TENT4B, TEPSIN, TFAP4, TIMM17A, TM7SF2, TMCO6, TMED10, TMEM167A, TMEM82, TMT1B, TNPO1, TOX4, TP53BP1, TP63, TRAF2, TRIP13, TRIT1, TRMT10A, TRMT10C, TRMT6,
TRMT61A, TRUB2, TSLIG1, TUBB4B, TUBD1, TWF1, UBE2T, UCHL5, UFSP2, UQCC2, UXS1, VPS26A, VPS37C, VPS39, VPS72, WARS2, WDR83, XPOT, XRCC4, XYLT2, ZBTB7A, ZNF133, ZNF335, ZNF506, ZNF511,
ZNF593, ZNF622, ZNF658, ZNHIT1
